Organism: Homo sapiens
Source: Enrichr library Rare Diseases GeneRIF Gene Lists
Set type: genes associated with a disease
Resource: https://www.ncbi.nlm.nih.gov/gene/about-generif

Genes (158):
MSH6 HLA-DQB1 CCL20 MIR34A ATM TOP2A HMGB1 TIMP2 MKI67 SIX1 NME1 PLK1 MMP1 AKT1 RASSF1 TERC RB1 EZH2 SERPINB3 WNT11 HLA-DRB1 SIRT1 CDKN2A TGM2 TAFA4
EZR EBAG9 S100A9 POU4F1 MAPK1 SOD2 TLR2 RECK MKRN1 PCNA AURKB CCR2 PTPN11 MCM2 MMP2 NQO1 CD86 PEBP1 IFNG MLH1 POU5F1 CTNNB1 HLA-DPB1 IL12B MTHFR
TP63 TERT MYC SLIT2 IL10 PRDX3 SOX2 TP53BP1 IL1B MSH2 TWIST1 LAPTM4B TP73 LHX6 MTRR CD274 IGF2 FOXP3 PARP1 VEGFA PDCD1 IGF2BP3 FHIT ERBB2 MDM2
TP53 DAPK1 CLDN1 REV1 PTEN RHOA ERCC2 PAX8 MIR21 MTR VEGFC CDH1 ERCC5 MMP9 BCL2 HLA-A TLR9 PAX1 MIR196A1 PIK3CA CD247 HLA-B RUBCNL BAX CADM1
RARB YY1 PTGS2 PKM CYP1A1 AQP8 JAG1 FASLG CTDSPL TAP2 GSTM1 CFLAR AQP3 TFPI2 FAS TNF GSTT1 AQP1 XRCC1 CD44 CDKN1A MGMT IGFBP3 TLR4 TWIST2
HLA-C BIRC5 PRDX2 HLA-G CDC20 MIR124-2 BECN1 CDKN1B CD83 IL6 TAP1 IGFBP5 MIF JAM3 MTDH HIF1A CTSB CXCL8 ARID1A MAL AKNA YBX1 TSPAN1 CCND1 EGFR
TGFB1 ZNF582 CCNA1 CASP8 XRCC3 GJA1 HSPB1 CCR5

Set: Cervical intraepithelial neoplasia
